Organism: Rattus norvegicus
Source: miEAA, GO Annotations indirect mature

microRNAs (2):
rno-miR-190a-5p, rno-miR-27b-3p

microRNA set: positive regulation of NMDA glutamate receptor activity (GO:1904783)
